Alcohol Use Disorder
Homo sapiens, Enrichr library DisGeNET

Set type: genes associated with a disease
Resource: https://www.disgenet.org

Genes (87):
ADH1B, ADH1C, ADH4, AKR1A1, ALDH1A1, ALDH2, ALK, ANKK1, AVP, BAG3, BDNF, BHLHE41, CARTPT, CAST, CCKAR, CD38, CDK20, CHM, CHRNA3, CHRNA4, CHRNA5, CHRNB3, CLOCK, CNR1, COMT,
CRH, CRHBP, CRHR1, CXCL8, CYP2E1, DDX53, DRD2, DRD4, ERCC1, EXT1, FSHB, GABBR1, GABRA1, GABRA2, GABRG1, GABRG2, GATA4, GGT1, GHSR, GLP1R, GPHN, GRIN2B, HTR2A, HTR3A, HTR4,
HTR7, IL1B, IL6, LHB, MCM5, MIR146A, MTHFR, NPSR1, NPY, NPY2R, NR1D1, OPRM1, PDE4B, PDYN, PER2, PIK3R1, PPM1G, PRKCI, RCBTB1, SAT1, SHBG, SLC6A4, SNCA, ST18, TACR1,
TACR3, TAS2R13, TAS2R16, TAS2R38, TBX19, TF, THAS, TLR2, TLR4, TPH2, TTC12, VWF
